Organism: Drosophila melanogaster
Source: Alliance of Genome Resources disease annotations
Evidence codes: IEA electronic annotation

Associated genes (1):
- unc-104 (uncoordinated-104): implicated via orthology, IEA based on KIF1A (Hsa)

Disease: NESCAV syndrome
An autosomal dominant intellectual developmental disorder that has material basis in an autosomal dominant mutation of the KIF1A gene on chromosome 2q37.3.
Identifier: DOID:0070039
Synonyms: autosomal dominant intellectual disability 9; autosomal dominant mental retardation 9; autosomal dominant non-syndromic intellectual disability 9; MRD9; NESCAVS; neurodegeneration and spasticity with or without cerebellar atrophy or cortical visual impairment
Parent terms: is a autosomal dominant intellectual developmental disorder
